# blood vessel endothelial cell, palatine tonsil.copy

Organism: Homo sapiens
Source: Human Reference Atlas ASCT+B tables
Organ: palatine tonsil.copy

Gene markers (1):
PECAM1

Protein markers (3):
- PECAM1 (platelet and endothelial cell adhesion molecule 1)
- Alpha smooth muscle actin
- Vimentin

Located in: dorsal lingual artery; ascending palatine artery; tonsillar branch of the facial artery; ascending pharyngeal artery; lesser palatine artery; peritonsillar plexus of veins
